FAM155B
Homo sapiens, miEAA, miRTarBase mature

microRNAs (8):
- hsa-miR-16-5p
- hsa-miR-3157-5p
- hsa-miR-421
- hsa-miR-4691-3p
- hsa-miR-4709-5p
- hsa-miR-6753-3p
- hsa-miR-6787-3p
- hsa-miR-7107-3p
